Organism: Homo sapiens
Source: ChEA3, GTEx co-expression library
Content: the 300 genes whose expression follows the factor's most closely across GTEx samples

Co-expressed genes (300):
TRIP10, PDE6D, IP6K1, CALM2, SNED1, VEGFA, ROGDI, AFF1, SNTB2, REPS2, NCK1, ACBD3, PDLIM1, PARD6A, IL15, SEC61A2, RAB3IP, SMAD5, NDRG3, ELK3, ZFP36L2, MPP2, CDS2, EEA1, FAM135B,
JAKMIP2, G3BP1, PHTF1, HYCC1, WBP2, RNFT2, GNAZ, PRRX1, EVI5L, VEGFC, PODXL2, EVC2, EPB41L4A, CNOT12, PRICKLE3, RIOX2, PIN1, DCTN1, WTAP, TMEM229B, TECPR2, PML, ZNF343, PUS7, ZNF653,
PNMA1, MIR9-3HG, VPS26B, TMEM183A, LSM8, ZC3HAV1L, STRADA, FAM169A, SNX33, FZD6, ITPRIPL2, FAM241B, TDRKH, SLC43A3, MMP14, ATP13A3, TBCB, MFAP3, LAMC1-AS1, ABHD8, SYT9, SCRN1, GDPD1, PCYT1B, TUBA1A,
PRKCZ, HIPK1-AS1, IQCH-AS1, OSMR, SMC5, SUGP1, RPS6KB1, FRMD5, SNORA1, IRS1, TRIM37, NFE2L2, GET1, KIF3A, TNFRSF10B, ACSL6, INPP4A, NDRG4, APBA2, PLPP3, TRAF3IP2, RAB4B, CRYBG3, APBB1, RREB1,
FNDC3B, NOD1, PIP5K1B, NRP1, SPOCK2, RAB39B, CYBRD1, MAP6, TCEAL5, FGF7, STMN1, SELENOT, SLF1, TTLL1, RUBCN, PDGFRB, CYFIP2, DNM3, CACNA1B, ARID5B, NLGN3, WDR36, SP3, ABCB9, IGSF8,
RIN2, DDI2, MTAP, GABRE, GPR19, TMEM255B, CLASP2, RBMS1, TRIM46, ZNF415, RUNDC3B, GDI1, CAMTA1, CLINT1, PPIC, C14orf132, ASIC3, MYEF2, CCDC88A, SLFN11, FSD1, RETREG2, SNHG5, PUM3, RAP1GDS1,
SLX4, B4GALT1, ZNF791, HDHD2, L3MBTL2, NEAT1, RALYL, SNX27, PHYHIPL, SEC24B, BICC1, ULK2, MAST4, TMEM267, SPTAN1, RNF130, CCSAP, IL1R1, ADAP1, MCF2, PRPSAP2, TDRD7, TSSC2, PRKACB, ADM,
OSBP2, PPM1E, SHC1, SYNCRIP, ZCCHC17, ZNF821, TGIF1, TCEAL6, GRID2, SRPK2, PSME3IP1, AP3B2, CLIP3, FAM133A, OSBPL3, LASP1NB, GRIA4, MYOF, PAIP2, CNTN1, DNER, NACAD, GRIK5, ELAVL3, NUFIP2,
TERF2IP, PCYOX1L, GNL3, MADD, GAS7, KIAA0319, LETM2, TRPM2, MPZL2, SNORA33, AFF4, KIAA1217, EHD4, WHAMM, BSCL2, PPP2R5B, KCTD2, PTBP1, LRRC37B, RASGEF1A, FNBP4, SRFBP1, TMBIM1, HPCAL1, TLCD3B,
DYNC1I1, IQCE, IGDCC3, CCDC112, KCTD13, ATP6V0E2, SCNN1D, GLIS3, TMEM169, BDKRB2, TMIGD3, FBLN2, PNMA8A, ARL3, SCAF11, SH3GL3, NOL4, ABCG4, WARS2, FAM222A, LRRC4, ITPK1, WSCD1, ATP8A2, PCDHA1,
SRSF4, ADAMTS5, KIAA0513, LYSMD2, SNAP91, AMZ2P1, REEP2, NRXN3, TUBB4A, CPEB1, GSK3A, FAM216A, SNX30, FAM131B, MAPRE2, KBTBD6, MAPK8IP2, FAXC, TCEA2, AJM1, CCNL1, ILDR2, AZIN2, LINC01140, DNAJB2,
LINC01649, SNORA4, DYNLRB1, PPRC1, SEC11A, WDR43, UNC80, C18orf32, MARCHF8, KCNJ9, MAFF, FRS3, RHBDL1, DDA1, KLC1, DNAJC18, PPM1H, PITHD1, AGO1, CCAR1, SLC4A8, OPRL1, SMIM18, PIAS4, OCLM

Transcription factor: SMAD3 (SMAD family member 3)
